Organism: Homo sapiens
Source: Probes & Drugs

Targets (5):
- CHRM5 (cholinergic receptor muscarinic 5): partial agonist; biochemical pActivity 5.4; cellular pActivity 5.5
- CHRM4 (cholinergic receptor muscarinic 4): biochemical pActivity 5.9
- CHRM2 (cholinergic receptor muscarinic 2): biochemical pActivity 5.9
- CHRM3 (cholinergic receptor muscarinic 3): partial agonist; biochemical pActivity 5.1
- CHRM1 (cholinergic receptor muscarinic 1): biochemical pActivity 5.9

Compound: MILAMELINE
